Cystic kidney
Homo sapiens, DisGeNET, curated associations

UMLS: C0022679
Class: Disease or Syndrome

Associated genes (6):
- TMEM67 (transmembrane protein 67): score 0.51; CTD; 1 papers
- ANKS6 (ankyrin repeat and sterile alpha motif domain containing 6): score 0.33; CTD; 1 papers
- IFT80 (intraflagellar transport 80): score 0.31; CTD; 1 papers
- INS (insulin): score 0.30; CTD; 1 papers
- SDCCAG8 (SHH signaling and ciliogenesis regulator SDCCAG8): score 0.30; CTD; 1 papers
- FAT4 (FAT atypical cadherin 4): score 0.30; CTD; 1 papers
